ventricular compact myocardium morphogenesis
Canis lupus familiaris, Gene Ontology annotations

The process in which the anatomical structures of the compact cardiac ventricle muscle are generated and organized.

Identifier: GO:0003223
Parent terms: is a ventricular cardiac muscle tissue morphogenesis
Aspect: biological process
Evidence codes: IEA electronic annotation

Genes annotated directly: involved in, IEA (4):
DSP, POU4F1, BMPR1A, NOG
